protein-pyridoxal-5-phosphate linkage via peptidyl-N6-pyridoxal phosphate-L-lysine
Homo sapiens, Gene Ontology annotations

The modification of peptidyl-lysine to form N6-pyridoxal phosphate-L-lysine.

Identifier: GO:0018272
Parent terms: is a peptidyl-lysine modification; is a protein-pyridoxal-5-phosphate linkage
Aspect: biological process
Evidence codes: IDA direct assay

Genes annotated directly (1):
- CTH (cystathionine gamma-lyase): involved in, IDA PMID:19019829
